Organism: Homo sapiens
Source: Harmonizome dataset DisGeNET Gene-Disease Associations
Set type: disease
Association: gene-disease associations curated from genetic association studies
Measurement: genetic association by data aggregation from genome-wide association and other genetic association studies

Genes (53):
ABCB1 ABL1 ARID5B ARNT BCR CASP8 CD34 CDK6 CDKN2A CEBPE CRLF2 CYP1A2 CYP1B1 CYP2C8 CYP2E1 DUX4 EPHX1 ERG ETV6 FLT3 FPGS GNB1 HCK HLF HOXD4
IDH1 IKZF1 IKZF2 IKZF3 KMT2A MME MTHFR MTRR MYC NAT2 NBN NQO1 NSD2 NT5C2 NUP214 P2RY8 PAG1 PAX5 PRDM14 RB1 RUNX1 SLC19A1 TAL1 TAL2 TCF3
TP53 VPREB1 XRCC1

Set: L2 Acute Lymphoblastic Leukemia
Link: https://www.disgenet.org/browser/0/1/0/C0023453
